# ORAI calcium release-activated calcium modulators (ORAI)

Organism: Homo sapiens
Source: HGNC gene groups

Members (3):
- ORAI1 (ORAI calcium release-activated calcium modulator 1)
- ORAI2 (ORAI calcium release-activated calcium modulator 2)
- ORAI3 (ORAI calcium release-activated calcium modulator 3)

Identifier: HGNC group 668
Parent terms: subgroup of Ion channels by channel type
